Gene set: TCF4 32651957 ChIP-Seq PLC/PRF/5 Human Liver Heptoma
Species: Homo sapiens
Database: Enrichr library ChEA 2022
Study: PMID:32651957
Set type: target genes near binding peaks of a transcription factor in ChIP experiments
Resource: https://maayanlab.cloud/chea3/

Genes (561):
RP2, SRGAP2, PDE4DIP, SAMHD1, ORMDL2, MYADM, NXPE1, TBC1D3H, ZNF100, OR2A1, USP17L24, CKAP2L, BTN3A2, CDK14, CGN, LHX4, SPDYE2B, TCF7, PGM1, IZUMO1, GPRC5C, SMARCAL1, TAGLN2, ROR1, ZCCHC17,
MOB4, TNFSF10, MAST4, PPIAL4G, PNPLA8, ZFP69B, FMNL2, MAP3K7, CCT2, TPP2, NEDD9, ZNF503, COA4, U2AF1L4, TGFBR3, TBC1D3C, ABCD2, MDM4, ABHD2, CYLD, PPIE, CALCOCO2, OR4F29, PCBP1, CLASP2,
TRA2A, ADAM32, SF1, ABCA5, TTN, ZBTB40, ZNF217, ZNF443, ADAP1, MLLT6, C2CD2L, YY1AP1, ACVR1B, SPAG4, STRN, TMEM192, AP2B1, SLC3A2, HAPLN4, REPIN1, ARSB, DNAJB5, AP4B1, TBC1D3B, GSTP1,
SP5, MED1, ZNF827, ZMPSTE24, OGDH, MBOAT7, SRSF3, TCEANC, MBNL2, ZFHX3, ZNF708, ZNF563, SKA2, ZSCAN12, PIK3C2A, MXD1, DHTKD1, RFX5, USP17L13, SLC35E3, KAT7, FBXO24, EIF2B4, HSPA4, FOXO3,
ZC3H12C, IER5L, ZNF595, DPY19L3, TMEM91, HDAC6, HNRNPLL, TP53TG3D, AFDN, SAC3D1, RBM41, FUT9, OR2A7, DBT, POLR2J3, TOMM40, AGFG2, SH3BGRL2, ETV4, NKTR, LRRC49, CD160, AP3M2, PEX1, BRF2,
TCAF2, NPEPPS, ZSCAN9, PYGO1, SP9, CLDN14, DOCK7, SGPP1, ZWINT, ZDBF2, KLRC2, ORC2, GNE, TICRR, ZNF675, GOLGA6L10, VPS54, EMSY, GUK1, DUSP6, GOLGA8F, CSNK1A1, PMS1, TMX4, HINT3,
USP17L12, PPIL1, MID1, MRGPRX1, SUZ12, RUSC1, CNOT3, TCF21, RAB12, NOS1AP, AQP11, PROSER3, TBC1D22A, PHC1, CLK1, ROBO2, NKD1, GOLGA6C, MYO1B, SMAD6, NBPF8, PKNOX1, STK39, IST1, WDR19,
STAT4, AKT2, EFCAB10, BRI3, SMIM13, S100A10, TAF8, MYCL, GOLGA6B, TMEM177, ARPP19, SYS1, VCP, MTRF1L, KRTAP1-3, MICAL3, NBPF12, MC1R, SASH1, RTKN, LMO4, KCTD21, AXIN2, SEMA4G, NFYC,
PIM1, NBPF20, NELFCD, GNAL, BORCS8-MEF2B, RAD18, EPG5, EPS8, ANKRD36B, SLC25A28, CXCL8, UBALD2, CCDC18, PARD3, USP17L19, ZNF277, RBBP9, OS9, ZNF292, BLVRB, ABCD3, CAMSAP2, QPCTL, SLC44A5, EPC1,
ATF2, TES, CPS1, FPGT-TNNI3K, PLD1, LMO7, ENGASE, SRSF1, BCS1L, BCAS3, SPC24, RUMY4, VPS13C, PMVK, GOLGA6A, ACACA, EHBP1, DEPDC4, MAPRE1, PTH2R, CUEDC2, F8, CDON, TLE3, CROCC,
BMPR2, ZNF43, AFF1, IDNK, RAPGEF6, ADARB1, HEY1, ANKRD18B, APTX, TBC1D3, ISM2, TADA1, SLC25A36, SPIRE1, GOLGA8O, FRG1, USP17L30, GOLGA6L1, PRR20B, ARL15, HNF4G, FAM156A, CDK6, CDKN3, EEF1D,
HEATR1, RHEBL1, ABCC4, LEF1, CTPS1, GABRB2, GUCD1, RRP1, RGPD1, ING1, USP17L17, ZKSCAN5, ZNF322, SP8, DHX32, ALKBH6, TPTE, RAP1GDS1, HLA-E, RNF128, HSD17B7, TBL1X, KANSL1L, ACVR1C, MBD3L2,
BIRC3, IPO5, NEK2, USP17L28, CKS1B, CSE1L, DNAJC2, SLC7A5, CAPZA2, USP17L27, VGLL2, AMDHD1, RFXANK, ARHGEF5, EPB41L2, EZH2, FAM204A, FANK1, PRR20E, DACH1, OAZ2, NR4A1, NARF, S1PR1, SLC35E2B,
ZNF684, PCDH9, IBTK, DCXR, GOLGA6L22, ANKRD30BL, DIAPH2, MGST3, CA5B, NDUFB11, USP17L20, TBL2, ATP1B1, UXT, PPP1R12B, RUMY2, OR4N4, FBLN1, CCDC82, CPSF4, OSBPL2, GGH, HSPB3, APOH, GOLGA6D,
BCL11B, SLC26A5, DRC9, PSMD8, USP17L11, HSD17B12, ZNF672, TGIF1, ADK, ZNF703, BAGE, ASAP2, DUSP10, GOLGA6L9, POLR2J2, SMC6, CDK17, TMEM161A, SRD5A3, SOCS2, BACH1, CDK5R1, PGM2L1, SARAF, DUSP4,
CDC14B, SGIP1, AKAP9, CDK5, PHLDA1, INCENP, CAV2, ZNF569, PPM1J, DCDC2, HNF4A, PFDN4, MAP3K13, NBPF1, AASS, LUC7L2, CSTF1, NR1H2, FAM184A, ZNF836, TCEAL1, USP17L5, GATAD2A, KIF5B, KRAS,
AMOTL2, HNRNPUL1, PRCP, ACTR1A, ZNRF3, APCDD1, TMEM33, PPP2R1B, RASGRP3, KRTAP3-1, SERPINA11, LRRK2, RIPK4, SLC25A10, ZNF775, TCF7L2, ZNF441, RTCB, USP3, PDLIM7, ZFP30, ZNF738, MID1IP1, CTIF, UBE2Q2,
AKAP13, KLRC3, KMT2A, PDE4D, AP3M1, SNX16, WDR93, FAN1, GOLGA6L6, CCND1, ACSL5, GPC6, EED, MET, PRR20D, NCAN, PCNP, QTMAN, PSMD14, NSMCE3, PSPH, NBPF9, ARHGAP31, NXF1, SRP54,
PRKACB, VTN, HERC2, SMPD3, ATF1, RFFL, ITIH2, MFGE8, POLG, RLF, NRBP1, WNT11, HEMK2, RAB8A, NR1D1, ZNF799, C5, PHACTR2, MRPS14, MAGED2, ERGIC3, RASA4, NBPF15, SMAD7, TBC1D5,
AGPAT1, PLEKHA5, NBPF10, MEIS2, GRAMD1A, DONSON, XPO1, ECT2, C8A, YAF2, DNAJC28, RFESD, GNA12, TERF1, OR4F17, SMAP2, PRPF8, PHLDB3, DKKL1, ANAPC13, RUMY1, LAMP3, CPSF6, ABCC2, DOCK9,
SORBS1, SLC30A1, ASB17, PAIP2B, RASA4B, PSMA6, PDIA4, MIA3, ARID3B, ZNF33A, SNRPC, MBD6, BARD1, CCL20, UBE2S, PHOSPHO1, CT45A3, MRPL9, LETM2, PPID, CCNB1IP1, HMGN1, GOLGA8S, RPS27, MTF2,
TRIM8, DACH2, NFATC4, PPIAL4F, PPT1, ANKRD46, SH3RF2, EMC9, COPS7A, BHLHA9, TOM1L1, PRADC1, HNRNPA3, PZP, SUPT4H1, SPAG16, BBS9, PSD3, TM7SF3, SLC35D2, KMT2E, ZNF451, FAM222A, SSR2, ZNF823,
SUGP1, ORMDL3, USP17L15, DDB1, BAK1, PANX1, ANKRD36, LRRC31, PLCL1, NBPF14, TMEM60
